Organism: Homo sapiens
Source: Harmonizome dataset DisGeNET Gene-Disease Associations
Set type: disease
Association: gene-disease associations curated from genetic association studies
Measurement: genetic association by data aggregation from genome-wide association and other genetic association studies

Genes (31):
- CD276 (CD276 molecule)
- SHH (sonic hedgehog signaling molecule)
- BRAF (B-Raf proto-oncogene, serine/threonine kinase)
- HIF1A (hypoxia inducible factor 1 subunit alpha)
- POSTN (periostin)
- HSD11B1 (hydroxysteroid 11-beta dehydrogenase 1)
- EPCAM (epithelial cell adhesion molecule)
- SOX9 (SRY-box transcription factor 9)
- POMC (proopiomelanocortin)
- SRY (sex determining region Y)
- PTCH1 (patched 1)
- CD274 (CD274 molecule)
- VEGFA (vascular endothelial growth factor A)
- PROP1 (PROP paired-like homeobox 1)
- KDR (kinase insert domain receptor)
- IDH1 (isocitrate dehydrogenase (NADP(+)) 1)
- LYPD4 (LY6/PLAUR domain containing 4)
- CTNNB1 (catenin beta 1)
- POU1F1 (POU class 1 homeobox 1)
- GHR (growth hormone receptor)
- MAP2K7 (mitogen-activated protein kinase kinase 7)
- ALB (albumin)
- MC4R (melanocortin 4 receptor)
- GH1 (growth hormone 1)
- IL6 (interleukin 6)
- ACP1 (acid phosphatase 1)
- PGR (progesterone receptor)
- CLDN7 (claudin 7)
- CLDN1 (claudin 1)
- GDE1 (glycerophosphodiester phosphodiesterase 1)
- SMO (smoothened, frizzled class receptor)

Gene set: Childhood Craniopharyngioma
Link: https://www.disgenet.org/browser/0/1/0/C0278652
